Disease: ectodermal dysplasia, ectrodactyly, and macular dystrophy syndrome
Species: Rattus norvegicus
Database: Alliance of Genome Resources disease annotations
Description: An ectodermal dysplasia characterized by ectodermal dysplasia, ectrodactyly, and macular dystrophy that has material basis in homozygous or compound heterozygous mutation in the CDH3 gene on chromosome 16q22.1.
Identifier: DOID:0111649
Synonyms: ectodermal dysplasia, ectrodactyly, and macular dystrophy; ectodermal dysplasia-ectrodactyly-macular dystrophy; ectodermal dysplasia-ectrodactyly-macular dystrophy syndrome; EEMS; EEM Syndrome
Parent terms: is a autosomal recessive disease; is a ectodermal dysplasia; is a macular degeneration; is a Congenital Hand Deformities
Evidence codes: IEA electronic annotation

Associated genes (1):
- Cdh3 (cadherin 3): implicated via orthology, IEA based on CDH3 (Hsa)
